microRNA set: GO0050775 positive regulation of dendrite morphogenesis
Species: Homo sapiens
Database: miEAA, miRWalk GO mature

microRNAs (48):
hsa-let-7f-5p hsa-miR-1-3p hsa-miR-103a-3p hsa-miR-122-5p hsa-miR-124-3p hsa-miR-1296-5p hsa-miR-1303 hsa-miR-130a-3p hsa-miR-133b hsa-miR-141-3p hsa-miR-145-5p hsa-miR-155-5p hsa-miR-16-5p hsa-miR-199a-3p hsa-miR-200a-3p hsa-miR-200b-3p hsa-miR-200c-3p hsa-miR-206 hsa-miR-21-5p hsa-miR-222-3p hsa-miR-23b-3p hsa-miR-26a-5p hsa-miR-26b-5p hsa-miR-29c-3p hsa-miR-30a-5p
hsa-miR-30b-5p hsa-miR-30c-5p hsa-miR-30d-5p hsa-miR-31-5p hsa-miR-320a-3p hsa-miR-335-5p hsa-miR-340-5p hsa-miR-34a-5p hsa-miR-34b-3p hsa-miR-34b-5p hsa-miR-34c-5p hsa-miR-375-3p hsa-miR-429 hsa-miR-449a hsa-miR-449b-5p hsa-miR-484 hsa-miR-542-3p hsa-miR-562 hsa-miR-625-5p hsa-miR-744-5p hsa-miR-92a-3p hsa-miR-92b-3p hsa-miR-93-5p
